Cell type: Mast cell, Blood
Species: Mus musculus
Database: CellMarker 2.0
Cell Ontology: CL:0000097
Papers: Putative cell type discovery from single-cell gene expression data. Nature methods 2020 (PMID 32424270)
Tissue: Blood
Condition: normal

Marker genes (3):
- Alox5 (arachidonate 5-lipoxygenase): experiment (PMID 32424270)
- Lmo4 (LIM domain only 4): experiment (PMID 32424270)
- Ms4a2 (membrane-spanning 4-domains, subfamily A, member 2): experiment (PMID 32424270)
